dose-dependent
Homo sapiens, Harmonizome dataset Phosphosite Textmining Biological Term Annotations

Set type: biological term
Association: protein-biological term associations by occurrence of biological term in abstracts of publications describing phosphosite on protein
Measurement: association by text-mining

Genes (149):
ACACA, ACACB, ADRB2, AKT1, ANXA2, AQP2, ARRB1, ATF2, ATM, AURKA, BAD, BCAR1, BCKDHA, BCL2L12, CASR, CCND1, CDC25C, CDK1, CDKN1A, CHEK1, CHEK2, CHUK, CREB1, CTNNB1, CTPS1,
DAPP1, EGFR, EIF3F, EIF4B, EIF4EBP1, EIF6, ELK1, EP300, EZR, FOXO1, FOXO3, GAPDH, GJA1, GNA13, GRIA1, GRIA2, GRIA3, GRIN1, GSK3A, GSK3B, H2AX, H3-3B, H3C1, HDAC4, HDAC5,
HDAC9, HNF1A, HSPB6, HTR2C, IGF1R, IKBKG, INSR, IRF3, IRF7, IRS1, ITGB3, JAK2, JUN, JUND, KRT8, LAT, LGALS3, LTB4R, MAP2K1, MAP2K4, MAP3K5, MAPK1, MAPK14, MAPK3, MAPK7,
MAPK8, MAPK9, MAPT, MAX, MDM4, MSN, MTOR, MYC, MYL12B, MYL9, MYLK, NANOG, NDEL1, NEDD4L, NFATC4, NFKBIA, NOS1, NOS3, NR3C1, NTRK1, OPRK1, OPRM1, PDGFRA, PDHA1, PLA2G4A,
PLN, POLR2A, PPARG, PPP1R12A, PPP1R1A, PPP1R1B, PRKAA1, PRKAA2, PRKAB1, PRKCB, PRKCD, PRKCI, PRKD1, PRL, PTK2, PTK2B, RB1, RDX, RELA, RET, RPS6, RPS6KB1, RUNX3, RYR2, SGK1,
SLC12A3, SMAD3, SOX9, SRC, SRI, SSTR2, SSTR5, STAT1, STAT3, STAT5A, STK11, STRAP, SYK, SYP, TACC3, TFAP2A, TP53, TRPC3, TRPV1, TRPV4, TSC2, TSPYL2, VASP, VDR
